# ID signaling pathway

Organism: Homo sapiens
Source: miEAA, miRPathDB WikiPathways mature

microRNAs (9):
hsa-miR-103a-3p, hsa-miR-106b-5p, hsa-miR-16-1-3p, hsa-miR-29a-3p, hsa-miR-378a-3p, hsa-miR-450b-3p, hsa-miR-4704-3p, hsa-miR-5191, hsa-miR-532-3p
